Gene list: hoarse voice
Species: Homo sapiens
Database: Harmonizome dataset HPO Gene-Disease Associations
Description: Hoarseness refers to a change in the pitch or quality of the voice, with the voice sounding weak, very breathy, scratchy, or husky. (Human Phenotype Ontology, HP_0001609)
Link: http://compbio.charite.de/hpoweb/showterm?id=HP:0001609
Set type: phenotype
Association: gene-phenotype associations by mapping disease genes to disease phenotypes
Measurement: association by data aggregation

Genes (25):
- ACAN (aggrecan)
- AGA (aspartylglucosaminidase)
- ASAH1 (N-acylsphingosine amidohydrolase 1)
- ECM1 (extracellular matrix protein 1)
- EDA (ectodysplasin A)
- FBN1 (fibrillin 1)
- FLNA (filamin A)
- GNPTAB (N-acetylglucosamine-1-phosphate transferase subunits alpha and beta)
- HRAS (HRas proto-oncogene, GTPase)
- IDS (iduronate 2-sulfatase)
- KRT17 (keratin 17)
- LAMA3 (laminin subunit alpha 3)
- LEMD3 (LEM domain containing 3)
- LIFR (LIF receptor subunit alpha)
- MATR3 (matrin 3)
- MYH14 (myosin heavy chain 14)
- PAX8 (paired box 8)
- RAI1 (retinoic acid induced 1)
- SDHAF2 (succinate dehydrogenase complex assembly factor 2)
- SDHC (succinate dehydrogenase complex subunit C)
- SDHD (succinate dehydrogenase complex subunit D)
- SLC19A2 (solute carrier family 19 member 2)
- SLC26A2 (solute carrier family 26 member 2)
- TRH (thyrotropin releasing hormone)
- TSHB (thyroid stimulating hormone subunit beta)
